Organism: Nakaseomyces glabratus CBS 138
Source: Gene Ontology annotations
Aspect: biological process
Evidence codes: IEA electronic annotation

Genes annotated directly (3):
- RAD50 (MRX complex DNA-binding subunit): acts upstream of or within, IEA
- CAGL0M11220g: acts upstream of or within, IEA
- CAGL0I05544g: acts upstream of or within, IEA

GO term: double-strand break repair involved in meiotic recombination
The repair of double-strand breaks in DNA via homologous and nonhomologous mechanisms to reform a continuous DNA helix that contributes to reciprocal meiotic recombination.
Identifier: GO:1990918
Parent terms: is a double-strand break repair; is a meiotic cell cycle process; part of reciprocal meiotic recombination
